Organism: Rattus norvegicus
Source: Gene Ontology annotations
Aspect: cellular component
Evidence codes: IEA electronic annotation; ISO sequence orthology

Genes annotated directly (3):
- Lama5 (laminin subunit alpha 5): part of, IEA; ISO
- Lamc1 (laminin subunit gamma 1): part of, IEA; ISO
- Lamb1 (laminin subunit beta 1): part of, IEA; ISO

GO term: laminin-511 trimer
A laminin complex composed of alpha5, beta1 and gamma1 polypeptide chains.
Identifier: GO:0043259
Synonyms: laminin-10 complex; laminin-511 complex
Parent terms: is a laminin trimer
